# Vitelliform Macular Dystrophy 1

Organism: Rattus norvegicus
Source: Rat Genome Database disease ontology annotations
Evidence codes: ISO sequence orthology

Genes annotated directly (1):
- Best1 (bestrophin 1): ISO from ClinVar PMID:10737974

Identifier: DOID:9002631
Synonyms: atypical vitelliform macular dystrophy; VMD1
Parent terms: is a vitelliform macular dystrophy
